substrate adhesion-dependent cell spreading
Canis lupus familiaris, Gene Ontology annotations

The morphogenetic process that results in flattening of a cell as a consequence of its adhesion to a substrate.

Identifier: GO:0034446
Synonyms: cell spreading during cell substrate adhesion; substrate adhesion dependent cell spreading
Parent terms: is a cell-substrate adhesion
Aspect: biological process
Evidence codes: IBA biological aspect of ancestor; IEA electronic annotation; ISS sequence or structural similarity

Genes annotated directly (1):
- RHOA (ras homolog family member A): involved in, ISS

Genes annotated directly: involved in, IEA (19):
- LAMB1 (laminin subunit beta 1)
- EPHB3 (EPH receptor B3)
- PARVA (parvin alpha)
- ITGA4 (integrin subunit alpha 4)
- ITGA8 (integrin subunit alpha 8)
- ITGB7 (integrin subunit beta 7)
- ITGAV (integrin subunit alpha V)
- PXN (paxillin)
- FN1 (fibronectin 1)
- FER (FER tyrosine kinase)
- PARVB (parvin beta)
- RAB1A (RAB1A, member RAS oncogene family)
- FERMT2 (FERM domain containing kindlin 2)
- SRCIN1 (SRC kinase signaling inhibitor 1)
- EPHA1 (EPH receptor A1)
- POPDC1 (popeye domain cAMP effector 1)
- LAMC1 (laminin subunit gamma 1)
- ANTXR1 (ANTXR cell adhesion molecule 1)
- FERMT3 (FERM domain containing kindlin 3)

Genes annotated directly: involved in, IBA; IEA (7):
- ILK (integrin linked kinase)
- LAMB2 (laminin subunit beta 2)
- LAMB3 (laminin subunit beta 3)
- LAMB4 (laminin subunit beta 4)
- LOC479761 (monocyte to macrophage differentiation factor 2)
- NTN4 (netrin 4)
- PARVG (parvin gamma)
